Organism: Homo sapiens
Source: Enrichr library Rare Diseases AutoRIF ARCHS4 Predictions
Set type: genes associated with a disease
Resource: https://amp.pharm.mssm.edu/geneshot/

Genes (200):
ABL1 ADAMTS7 ADGRA2 ADGRL2 AFAP1 AFDN AFF4 AGAP1 AMOTL1 AMOTL2 ANTXR1 APP ARHGAP21 ARHGAP35 ARHGEF17 ASAP3 ATN1 ATRN B4GALNT4 B4GALT2 BCAR1 BMPR2 CACHD1 CBX1 CD276
CDC42BPB CDH11 CDH2 CHD4 CHPF CHST3 CKAP4 CNOT12 COL11A1 COL16A1 COL1A2 COL4A5 COL4A6 COL5A1 COL5A2 CSNK1E CTIF CTNNA1 CTNNB1 CTNND1 DAB2IP DAG1 DBN1 DCHS1 DDR1
DENND2B DLG5 DOCK1 DPYSL3 DVL3 DYNC1H1 DYNC1LI2 EFEMP2 EFNB2 EFS EPB41L2 EVC EXT1 FAM168A FAM168B FAM171A1 FAM171A2 FBXL7 FERMT2 FGD1 FGFR1 FKBP10 FMNL2 FSCN1 FSTL1
FUBP3 FZD2 GAS1 GLI3 GNB1 GPC1 GPR107 GPSM1 GSK3B GTF2I GTF2IP4 GTF3C1 HDLBP HNRNPA0 HS6ST1 IGF2BP2 IGFBP2 IL17RD IRS1 KHSRP KIF1B KIRREL1 LAMB1 LAMB2 LAMC1
LGR4 LLGL1 LRIG1 LRP1 LZTS2 MAP4 MAP4K4 MARCKSL1 MEGF8 MPDZ MPRIP MRC2 MTCL2 MTSS2 MXRA7 MXRA8 MYH10 NAV2 NCKAP1 NDST1 NEO1 NFATC4 NFE2L1 NID1 NINL
NLGN2 NT5DC2 NXN NYNRIN OBSL1 PARVA PCGF2 PHLDB1 PLCG1 PLXNA1 PLXNB1 POU3F3 PRRC2B PTK7 PTMS PTPN13 PTPN21 PTPRG PTPRK PTPRS PXDN QKI RABGAP1 RAD23B RBFOX2
RCN1 RCOR2 ROBO1 RTL6 SASH1 SCARF2 SCRN1 SELENON SEPTIN11 SERPINH1 SH3BP4 SH3PXD2A SH3PXD2B SHROOM3 SLC12A4 SMARCA1 SMARCA4 SMO SPARC SPIN1 SPTAN1 SYDE1 SYNGAP1 TBC1D16 TCAF1
TEAD1 TEAD2 TEAD3 TENM3 TIMP2 TJP1 TNPO2 TRIO TSPAN9 TTYH3 UBFD1 USP22 VANGL2 WASF3 YAP1 YLPM1 ZBTB12 ZC3H7B ZCCHC14 ZCCHC24 ZFYVE9 ZNF219 ZNF618 ZNF664 ZNF704

Gene set: Coloboma of eye lens
